adult cuticle
Drosophila melanogaster, Alliance of Genome Resources curated wild-type expression

Cuticle of the adult.

Identifier: FBbt:00004992
Parent terms: is a cuticle; part of adult integumentary system

Genes expressed here (4):
- lectin-37Da (lectin-37Da): (adult stage, RT-PCR) PMID:16475980
- lectin-37Db (lectin-37Db): (adult stage, RT-PCR) PMID:16475980
- Lectin-galC1 (Galactose-specific C-type lectin): (adult stage, RT-PCR) PMID:16475980
- usp (ultraspiracle): (adult stage, RT-PCR) PMID:21507325
